PRKN (Homo sapiens): relations recorded in curated interaction databases (part 4 of 5)

PRKN interacts with PIP5K1A (BioGRID) [PMID 35256949]; PIPSL (BioGRID) [PMID 35256949]; PITPNB (BioGRID) [PMID 35256949]; PITRM1 (BioGRID) [PMID 35509820]; PKD1 (BioGRID) [PMID 35256949]; PKDREJ (BioGRID) [PMID 35256949]; PKM (IntAct/BioGRID) [PMID 25959826, 26975375, 32929329, 34671086, 35256949, 35509820]; PKN1 (BioGRID) [PMID 35256949, 35509820]; PKN2 (BioGRID) [PMID 35256949, 35509820]; PKN3 (BioGRID) [PMID 35256949]; PKP2 (BioGRID) [PMID 35256949]; PLA2G15 (BioGRID) [PMID 35256949]; PLA2G1B (BioGRID) [PMID 32929329]; PLA2G4A (BioGRID) [PMID 35256949]; PLAA (BioGRID) [PMID 35256949, 35509820]; PLCG1 (BioGRID) [PMID 18671761, 35256949, 35509820]; PLCG2 (BioGRID) [PMID 35256949]; PLD2 (BioGRID) [PMID 36256516]; PLEC (BioGRID) [PMID 35256949, 35509820]; PLEKHA1 (BioGRID) [PMID 35256949]; PLEKHD1 (BioGRID) [PMID 35256949]; PLEKHG7 (IntAct) [PMID 32814053]; PLEKHH1 (BioGRID) [PMID 35256949]; PLEKHH2 (BioGRID) [PMID 35256949]; PLG (BioGRID) [PMID 35509820].
PRKN interacts with PLIN3 (BioGRID) [PMID 35987950]; PLK1 (BioGRID) [PMID 26387737, 35509820]; PLOD1 (BioGRID) [PMID 35509820]; PLOD2 (BioGRID) [PMID 35509820]; PLOD3 (BioGRID) [PMID 35509820]; PLRG1 (BioGRID) [PMID 35256949, 35509820]; PLS3 (BioGRID) [PMID 32929329, 35256949]; PLXND1 (BioGRID) [PMID 35256949]; PM20D2 (BioGRID) [PMID 35256949, 35509820]; PML (BioGRID) [PMID 35509820, 35987950]; PMM2 (BioGRID) [PMID 35256949]; PMPCA (BioGRID) [PMID 35256949, 35509820]; PMPCB (BioGRID) [PMID 35256949, 35509820]; PMS2 (BioGRID) [PMID 35256949, 35509820]; PNKP (BioGRID) [PMID 35509820]; PNMA3 (BioGRID) [PMID 35256949]; PNN (BioGRID) [PMID 35509820, 35987950]; PNO1 (BioGRID) [PMID 35256949]; PNP (BioGRID) [PMID 35256949, 35987950]; PNPLA5 (BioGRID) [PMID 35509820]; PNPLA6 (BioGRID) [PMID 35509820]; PNPT1 (BioGRID) [PMID 35509820]; POFUT1 (BioGRID) [PMID 35256949, 35509820]; POFUT2 (BioGRID) [PMID 35256949]; POGZ (BioGRID) [PMID 35509820].
PRKN interacts with POLA1 (BioGRID) [PMID 35256949]; POLA2 (BioGRID) [PMID 35256949, 35509820]; POLD1 (BioGRID) [PMID 35256949, 35509820]; POLD2 (BioGRID) [PMID 35256949, 35509820]; POLR1C (BioGRID) [PMID 35256949, 35509820]; POLR1F (BioGRID) [PMID 35256949]; POLR2A (BioGRID) [PMID 35256949]; POLR2B (BioGRID) [PMID 35256949, 35509820]; POLR2C (BioGRID) [PMID 35256949]; POLR2G (BioGRID) [PMID 35256949]; POLR2H (BioGRID) [PMID 35256949]; POLR2M (BioGRID) [PMID 35256949]; POLR3A (BioGRID) [PMID 35509820]; POLR3B (BioGRID) [PMID 35256949, 35509820]; POLR3C (BioGRID) [PMID 35256949]; POLR3E (BioGRID) [PMID 35509820]; POLR3GL (BioGRID) [PMID 35256949]; POP1 (BioGRID) [PMID 35509820]; POR (BioGRID) [PMID 35509820]; PPA1 (BioGRID) [PMID 35987950]; PPAT (BioGRID) [PMID 35256949, 35509820]; PPFIA1 (BioGRID) [PMID 35256949, 35509820]; PPFIA2 (BioGRID) [PMID 35256949]; PPFIBP1 (BioGRID) [PMID 35256949]; PPIA (IntAct/BioGRID) [PMID 24244333, 25959826, 32929329, 35256949].
PRKN interacts with PPIB (BioGRID) [PMID 35256949]; PPIL4 (BioGRID) [PMID 35256949, 35509820]; PPM1B (BioGRID) [PMID 35256949]; PPM1F (BioGRID) [PMID 35256949, 35509820]; PPM1G (BioGRID) [PMID 35256949, 35987950]; PPME1 (BioGRID) [PMID 35256949, 35509820]; PPOX (BioGRID) [PMID 35256949, 35509820]; PPP1CA (BioGRID) [PMID 35256949]; PPP1CB (BioGRID) [PMID 35256949]; PPP1CC (BioGRID) [PMID 35256949]; PPP1R10 (BioGRID) [PMID 35256949]; PPP1R12A (BioGRID) [PMID 35987950]; PPP1R7 (BioGRID) [PMID 35256949, 35509820]; PPP2CA (BioGRID) [PMID 35256949]; PPP2CB (BioGRID) [PMID 35509820]; PPP2R1A (BioGRID) [PMID 32929329, 35256949, 35509820, 35987950]; PPP2R2A (BioGRID) [PMID 35256949, 35509820]; PPP2R2B (BioGRID) [PMID 35256949]; PPP2R2C (BioGRID) [PMID 35256949]; PPP2R2D (BioGRID) [PMID 35256949, 35509820]; PPP2R3C (BioGRID) [PMID 35256949]; PPP2R5A (BioGRID) [PMID 24244333, 35256949]; PPP2R5B (BioGRID) [PMID 35256949, 35509820]; PPP2R5C (BioGRID) [PMID 35256949, 35509820]; PPP2R5D (BioGRID) [PMID 35256949].
PRKN interacts with PPP2R5E (BioGRID) [PMID 35256949]; PPP3CA (BioGRID) [PMID 35256949, 35509820]; PPP3CC (BioGRID) [PMID 35256949]; PPP4C (BioGRID) [PMID 35256949]; PPP5C (BioGRID) [PMID 35256949, 35509820]; PPP6C (BioGRID) [PMID 35256949]; PPP6R2 (BioGRID) [PMID 35256949]; PPP6R3 (BioGRID) [PMID 35509820]; PPWD1 (BioGRID) [PMID 35256949, 35509820]; PRAME (BioGRID) [PMID 26186194]; PRAMEF5 (BioGRID) [PMID 35256949]; PRC1 (BioGRID) [PMID 35509820]; PRCP (BioGRID) [PMID 35509820]; PRDX1 (IntAct/BioGRID) [PMID 24244333, 25959826, 32929329, 35256949]; PRDX2 (IntAct/BioGRID) [PMID 25959826, 32929329, 35256949]; PRDX3 (BioGRID) [PMID 35256949]; PRDX4 (BioGRID) [PMID 35256949, 35509820]; PRDX6 (BioGRID) [PMID 32929329, 35256949]; PREB (BioGRID) [PMID 35256949, 35509820]; PREP (BioGRID) [PMID 35256949, 35509820]; PREPL (BioGRID) [PMID 35509820]; PRIM1 (BioGRID) [PMID 35256949, 35509820]; PRIM2 (BioGRID) [PMID 35256949, 35509820]; PRKAA1 (BioGRID) [PMID 35256949, 35509820]; PRKAA2 (BioGRID) [PMID 31358971, 35256949].
PRKN interacts with PRKAB1 (BioGRID) [PMID 35256949]; PRKAB2 (BioGRID) [PMID 35256949]; PRKACA (BioGRID) [PMID 35256949]; PRKACB (BioGRID) [PMID 35256949, 35509820]; PRKACG (BioGRID) [PMID 35256949]; PRKAG1 (BioGRID) [PMID 35256949, 35509820]; PRKAR1A (BioGRID) [PMID 35256949, 35509820]; PRKAR2A (BioGRID) [PMID 35256949, 35509820, 35987950]; PRKCA (BioGRID) [PMID 35509820]; PRKCB (BioGRID) [PMID 35256949]; PRKCD (BioGRID) [PMID 35256949, 35509820]; PRKCE (BioGRID) [PMID 35256949]; PRKCG (BioGRID) [PMID 35509820]; PRKCI (BioGRID) [PMID 35256949, 35509820]; PRKCSH (BioGRID) [PMID 24244333]; PRKCZ (BioGRID) [PMID 35256949]; PRKD2 (BioGRID) [PMID 35256949]; PRKD3 (BioGRID) [PMID 35256949]; PRKDC (BioGRID) [PMID 32929329, 35256949, 35509820]; PRKRA (BioGRID) [PMID 35256949]; PRMT1 (BioGRID) [PMID 35256949, 35509820]; PRMT2 (BioGRID) [PMID 35256949]; PRMT3 (BioGRID) [PMID 35256949, 35509820]; PRMT5 (BioGRID) [PMID 35256949, 35509820]; PROSER2 (BioGRID) [PMID 35987950].
PRKN interacts with PRP4K (BioGRID) [PMID 35256949, 35509820]; PRPF19 (BioGRID) [PMID 24244333, 35256949, 35509820]; PRPF3 (BioGRID) [PMID 35256949, 35509820]; PRPF31 (BioGRID) [PMID 35256949, 35509820]; PRPF38B (BioGRID) [PMID 35256949, 35509820]; PRPF4 (BioGRID) [PMID 35256949, 35509820]; PRPF40A (BioGRID) [PMID 35509820, 35987950]; PRPF6 (BioGRID) [PMID 24244333, 35256949, 35509820]; PRPF8 (BioGRID) [PMID 35256949, 35509820]; PRPS1 (BioGRID) [PMID 22792159, 32929329, 35256949, 35509820]; PRPSAP1 (BioGRID) [PMID 35256949, 35509820]; PRPSAP2 (BioGRID) [PMID 35256949]; PRRC1 (BioGRID) [PMID 35256949]; PRRC2A (BioGRID) [PMID 35987950]; PRRC2C (BioGRID) [PMID 24244333, 35987950]; PRSS1 (BioGRID) [PMID 32929329, 35256949]; PSAT1 (BioGRID) [PMID 35256949, 35509820]; PSIP1 (BioGRID) [PMID 35256949]; PSMA1 (IntAct/BioGRID) [PMID 12150907, 23503661, 32814053, 35256949]; PSMA2 (BioGRID) [PMID 23503661]; PSMA3 (BioGRID) [PMID 23503661, 35256949]; PSMA4 (BioGRID) [PMID 15987638, 16714300, 23503661, 35256949]; PSMA5 (IntAct/BioGRID) [PMID 23503661, 25959826, 35256949]; PSMA6 (IntAct/BioGRID) [PMID 23503661, 25959826, 35256949]; PSMA7 (IntAct/BioGRID/HPRD) [PMID 15987638, 23503661, 35256949, 36357363].
PRKN interacts with PSMA8 (BioGRID) [PMID 35256949]; PSMB1 (BioGRID) [PMID 23503661]; PSMB10 (IntAct) [PMID 32814053]; PSMB2 (BioGRID) [PMID 23503661, 35256949]; PSMB3 (BioGRID) [PMID 23503661, 35256949]; PSMB4 (IntAct/BioGRID) [PMID 23503661, 32814053]; PSMB5 (BioGRID) [PMID 23503661, 35256949]; PSMB6 (BioGRID) [PMID 23503661, 35509820]; PSMB7 (BioGRID) [PMID 23503661]; PSMC1 (BioGRID) [PMID 23503661, 25666615, 35256949, 35509820]; PSMC2 (BioGRID) [PMID 23503661, 25666615, 35256949]; PSMC3 (BioGRID) [PMID 20810900, 23503661, 35256949, 35509820, 35987950]; PSMC4 (BioGRID) [PMID 23503661, 35256949, 35509820, 35987950]; PSMC5 (BioGRID) [PMID 12676955, 20810900, 23503661, 32929329, 35256949, 35509820]; PSMC6 (BioGRID) [PMID 23503661, 35256949, 35509820]; PSMD1 (BioGRID) [PMID 23503661, 35256949, 35509820]; PSMD10 (BioGRID) [PMID 23503661, 35256949, 35509820, 35987950]; PSMD11 (BioGRID) [PMID 23503661, 35256949, 35509820]; PSMD12 (BioGRID) [PMID 23503661, 35256949, 35509820]; PSMD13 (BioGRID) [PMID 23503661, 35256949, 35509820, 35987950]; PSMD14 (BioGRID) [PMID 23503661, 35256949, 35509820, 35987950]; PSMD2 (IntAct/BioGRID) [PMID 20810900, 23503661, 25959826, 35256949, 35509820]; PSMD3 (BioGRID) [PMID 23503661, 32929329, 35256949, 35509820]; PSMD4 (BioGRID) [PMID 12634850, 19240029, 19875440, 20810900, 21348451, 22350919 and 7 more]; PSMD5 (BioGRID) [PMID 23503661].
PRKN interacts with PSMD6 (BioGRID) [PMID 23503661, 35256949, 35509820]; PSMD7 (BioGRID) [PMID 23503661, 35256949]; PSMD8 (BioGRID) [PMID 23503661, 35256949]; PSMD9 (BioGRID) [PMID 23503661, 35987950]; PSME1 (BioGRID) [PMID 23503661]; PSME2 (BioGRID) [PMID 23503661]; PSME3 (BioGRID) [PMID 23503661]; PSME4 (BioGRID) [PMID 35256949]; PSMF1 (BioGRID) [PMID 35256949]; PSMG1 (BioGRID) [PMID 35256949]; PSMG3 (BioGRID) [PMID 35256949]; PSPC1 (BioGRID) [PMID 35256949, 35509820, 35987950]; PTAR1 (BioGRID) [PMID 35256949]; PTBP1 (BioGRID) [PMID 32929329, 35256949, 35509820, 35987950]; PTBP2 (BioGRID) [PMID 35256949]; PTBP3 (BioGRID) [PMID 35256949]; PTCD1 (BioGRID) [PMID 35509820]; PTCD3 (BioGRID) [PMID 24244333, 35256949, 35509820]; PTDSS1 (BioGRID) [PMID 35256949]; PTEN (BioGRID) [PMID 30631154, 35256949]; PTGES3 (BioGRID) [PMID 35256949, 35509820]; PTGES3L-AARSD1 (BioGRID) [PMID 35256949]; PTGR1 (BioGRID) [PMID 35256949]; PTK2 (BioGRID) [PMID 35256949]; PTPA (BioGRID) [PMID 35256949].
PRKN interacts with PTPMT1 (BioGRID) [PMID 35256949]; PTPN1 (BioGRID) [PMID 35256949, 35509820]; PTPN11 (BioGRID) [PMID 35256949, 35509820]; PTPN2 (BioGRID) [PMID 35256949]; PTPN23 (BioGRID) [PMID 35256949]; PTPN5 (BioGRID) [PMID 25583483]; PTPN9 (BioGRID) [PMID 35256949]; PTPRJ (BioGRID) [PMID 35256949]; PTPRO (BioGRID) [PMID 35256949]; PTTG1 (BioGRID) [PMID 26387737]; PUF60 (BioGRID) [PMID 35256949, 35509820, 35987950]; PUM1 (BioGRID) [PMID 35256949]; PUM2 (BioGRID) [PMID 35509820]; PUM3 (BioGRID) [PMID 35509820]; PURA (BioGRID) [PMID 35509820]; PUS1 (BioGRID) [PMID 35256949, 35509820]; PUS7 (BioGRID) [PMID 35509820]; PWP1 (BioGRID) [PMID 35256949, 35509820]; PXK (BioGRID) [PMID 35256949]; PXN (BioGRID) [PMID 35256949]; PYCR1 (BioGRID) [PMID 35256949, 35509820]; PYCR3 (BioGRID) [PMID 35256949]; PYGB (BioGRID) [PMID 35256949, 35509820]; PYGL (BioGRID) [PMID 35256949, 35509820]; PYGM (BioGRID) [PMID 35256949].
PRKN interacts with PYROXD1 (BioGRID) [PMID 35256949]; QARS1 (BioGRID) [PMID 35256949, 35509820]; QNG1 (BioGRID) [PMID 35256949]; QPCTL (BioGRID) [PMID 35256949]; QRICH1 (BioGRID) [PMID 35256949]; QSOX2 (BioGRID) [PMID 35509820]; QTRT2 (BioGRID) [PMID 35256949]; RAB10 (BioGRID) [PMID 35256949]; RAB14 (BioGRID) [PMID 35256949]; RAB15 (BioGRID) [PMID 35256949]; RAB1B (BioGRID) [PMID 35256949, 35509820]; RAB21 (BioGRID) [PMID 35256949, 35509820]; RAB28 (BioGRID) [PMID 35256949]; RAB33B (BioGRID) [PMID 35256949]; RAB35 (BioGRID) [PMID 35256949, 35509820]; RAB3C (BioGRID) [PMID 35256949]; RAB3GAP1 (BioGRID) [PMID 35256949]; RAB3GAP2 (BioGRID) [PMID 35256949]; RAB40AL (BioGRID) [PMID 35256949]; RAB5C (BioGRID) [PMID 35256949]; RAB6B (BioGRID) [PMID 35256949]; RAB7A (BioGRID) [PMID 26911690, 35256949, 35509820]; RABGAP1 (BioGRID) [PMID 35256949]; RABGGTA (BioGRID) [PMID 35256949]; RABL6 (BioGRID) [PMID 35256949].
PRKN interacts with RAC1 (IntAct/BioGRID/HPRD) [PMID 16169070, 35256949]; RAC3 (BioGRID) [PMID 35509820]; RACGAP1 (BioGRID) [PMID 35509820]; RACK1 (BioGRID) [PMID 32929329, 35256949, 35509820]; RAD1 (IntAct/BioGRID/HPRD) [PMID 16169070, 32814053]; RAD17 (BioGRID) [PMID 35509820]; RAD23A (BioGRID) [PMID 19013454, 23503661]; RAD23B (BioGRID) [PMID 23503661, 35987950]; RAD50 (BioGRID) [PMID 35256949]; RAD51B (BioGRID) [PMID 35256949]; RAD9A (BioGRID) [PMID 35256949, 35509820]; RADX (BioGRID) [PMID 35509820]; RAE1 (BioGRID) [PMID 35256949]; RALA (BioGRID) [PMID 35256949]; RALGAPA1 (BioGRID) [PMID 35256949]; RALGAPA2 (BioGRID) [PMID 35256949]; RALY (BioGRID) [PMID 24244333, 33305682, 35256949]; RALYL (BioGRID) [PMID 35256949]; RAN (BioGRID) [PMID 32929329, 35256949, 35509820]; RANBP1 (BioGRID) [PMID 35509820, 35987950]; RANBP10 (BioGRID) [PMID 35256949]; RANBP17 (BioGRID) [PMID 35256949]; RANBP2 (IntAct/BioGRID/HPRD) [PMID 16332688, 35256949, 35509820]; RANBP3 (BioGRID) [PMID 35256949]; RANBP9 (BioGRID) [PMID 35987950].
PRKN interacts with RANGAP1 (BioGRID) [PMID 35256949, 35509820, 35987950]; RAP1A (BioGRID) [PMID 35256949]; RAP1B (BioGRID) [PMID 35256949]; RAP2C (BioGRID) [PMID 35256949]; RAPGEF1 (BioGRID) [PMID 35256949]; RAPGEF4 (BioGRID) [PMID 35256949]; RAPH1 (BioGRID) [PMID 35256949]; RAPSN (BioGRID) [PMID 35256949]; RARA (BioGRID) [PMID 24244333, 25959826, 32929329, 35256949]; RARS1 (BioGRID) [PMID 32929329, 35256949, 35509820]; RASSF9 (BioGRID) [PMID 35256949]; RBAK (BioGRID) [PMID 35256949]; RBBP4 (BioGRID) [PMID 35256949, 35509820, 35987950]; RBBP5 (BioGRID) [PMID 35256949, 35509820]; RBBP7 (BioGRID) [PMID 35256949, 35509820, 35987950]; RBCK1 (IntAct/BioGRID) [PMID 24722188]; RBFOX2 (BioGRID) [PMID 35509820]; RBFOX3 (BioGRID) [PMID 35256949]; RBM10 (BioGRID) [PMID 35987950]; RBM12 (BioGRID) [PMID 35256949, 35509820, 35987950]; RBM12B (BioGRID) [PMID 35509820]; RBM14 (BioGRID) [PMID 32929329, 35256949, 35509820]; RBM15 (BioGRID) [PMID 35509820]; RBM17 (BioGRID) [PMID 35987950]; RBM22 (BioGRID) [PMID 35256949, 35509820].
PRKN interacts with RBM25 (BioGRID) [PMID 35256949, 35509820]; RBM26 (BioGRID) [PMID 35256949, 35987950]; RBM28 (BioGRID) [PMID 35256949]; RBM33 (BioGRID) [PMID 35256949, 35987950]; RBM39 (BioGRID) [PMID 32929329, 35256949, 35509820]; RBM4 (BioGRID) [PMID 35256949]; RBM8A (BioGRID) [PMID 24244333, 35987950]; RBMX (BioGRID) [PMID 35256949, 35509820]; RBPJ (BioGRID) [PMID 35509820]; RBX1 (BioGRID) [PMID 35256949]; RCBTB1 (IntAct) [PMID 32814053]; RCC1 (BioGRID) [PMID 35256949]; RCC1L (BioGRID) [PMID 35256949, 35509820]; RCC2 (BioGRID) [PMID 35256949, 35509820]; RCN1 (BioGRID) [PMID 35509820]; RCN2 (BioGRID) [PMID 24244333, 35509820]; RECQL (BioGRID) [PMID 35256949, 35509820]; REL (IntAct/BioGRID) [PMID 24722188, 35509820]; RELA (BioGRID) [PMID 35256949, 35509820]; REPIN1 (BioGRID) [PMID 35509820]; REPS1 (BioGRID) [PMID 35256949]; RER1 (BioGRID) [PMID 35256949]; REV1 (BioGRID) [PMID 35256949]; RFC1 (BioGRID) [PMID 35256949, 35509820]; RFC2 (BioGRID) [PMID 35256949, 35509820].
PRKN interacts with RFC3 (BioGRID) [PMID 35256949, 35509820]; RFC4 (BioGRID) [PMID 24244333, 35256949]; RFC5 (BioGRID) [PMID 35256949, 35509820]; RFFL (BioGRID) [PMID 35373701]; RFWD3 (BioGRID) [PMID 35509820]; RFX1 (BioGRID) [PMID 35256949]; RFX8 (BioGRID) [PMID 35256949]; RGS13 (BioGRID) [PMID 35256949]; RGS2 (IntAct/BioGRID/HPRD) [PMID 16169070, 21900206, 32814053]; RGS3 (IntAct/HPRD) [PMID 16637659, 32814053]; RGS9 (BioGRID) [PMID 35256949]; RHOBTB1 (IntAct) [PMID 32814053]; RHOC (BioGRID) [PMID 35256949]; RHOG (BioGRID) [PMID 35509820]; RHOH (BioGRID) [PMID 35256949]; RHOT1 (IntAct/BioGRID) [PMID 22078885, 22396657, 23060438, 23503661, 24647965, 25969509 and 10 more]; RHOT2 (BioGRID) [PMID 23060438, 23503661, 27605430, 35509820]; RIC8A (BioGRID) [PMID 35256949, 35509820]; RIGI (BioGRID) [PMID 32983119]; RIN2 (BioGRID) [PMID 35256949]; RIOK2 (BioGRID) [PMID 35509820]; RIOX1 (BioGRID) [PMID 35256949]; RIPK1 (BioGRID) [PMID 29955050, 35256949]; RIPK3 (BioGRID) [PMID 31358971]; RIPOR1 (BioGRID) [PMID 35256949].
PRKN interacts with RLF (BioGRID) [PMID 35256949]; RLIG1 (BioGRID) [PMID 35256949]; RMDN3 (BioGRID) [PMID 35509820]; RMND5A (BioGRID) [PMID 35509820]; RNF10 (IntAct) [PMID 32814053]; RNF11 (IntAct) [PMID 32814053]; RNF111 (IntAct) [PMID 32814053]; RNF112 (IntAct) [PMID 32814053]; RNF113A (BioGRID) [PMID 35256949]; RNF114 (BioGRID) [PMID 35256949]; RNF123 (BioGRID) [PMID 35256949]; RNF128 (BioGRID) [PMID 35256949]; RNF138 (IntAct) [PMID 32814053]; RNF14 (IntAct) [PMID 32814053]; RNF166 (IntAct) [PMID 32814053]; RNF17 (BioGRID) [PMID 35256949]; RNF183 (IntAct) [PMID 32814053]; RNF20 (BioGRID) [PMID 35256949]; RNF212 (BioGRID) [PMID 35256949]; RNF213 (BioGRID) [PMID 35256949]; RNF25 (IntAct) [PMID 32814053]; RNF31 (BioGRID) [PMID 27348524]; RNF40 (BioGRID) [PMID 35256949]; RNF41 (BioGRID) [PMID 15632191, 18541373]; RNF8 (BioGRID) [PMID 35256949].
PRKN interacts with RNGTT (BioGRID) [PMID 35256949]; RNH1 (BioGRID) [PMID 32929329, 35256949, 35509820, 35987950]; RNMT (BioGRID) [PMID 35256949]; RNPEP (BioGRID) [PMID 35256949, 35509820]; RNPS1 (BioGRID) [PMID 35256949]; RO60 (BioGRID) [PMID 35256949, 35509820]; ROBO4 (BioGRID) [PMID 35256949]; ROCK2 (BioGRID) [PMID 35256949]; RORB (BioGRID) [PMID 35509820]; RPA1 (BioGRID) [PMID 35256949, 35509820]; RPA2 (BioGRID) [PMID 35256949, 35987950]; RPAP2 (BioGRID) [PMID 35256949]; RPH3A (BioGRID) [PMID 35509820]; RPL10 (BioGRID) [PMID 32929329, 35256949, 35509820]; RPL10A (BioGRID) [PMID 32929329, 35256949, 35509820]; RPL11 (IntAct/BioGRID) [PMID 25959826, 32929329, 35256949, 35509820]; RPL12 (BioGRID) [PMID 24244333, 32929329, 35256949, 35509820, 35987950]; RPL13 (BioGRID) [PMID 24244333, 32929329, 35256949, 35509820]; RPL13A (BioGRID) [PMID 32929329, 35256949]; RPL14 (BioGRID) [PMID 32929329, 35256949, 35509820]; RPL15 (BioGRID) [PMID 32929329, 35256949, 35509820]; RPL17 (BioGRID) [PMID 32929329, 35256949, 35509820]; RPL18 (BioGRID) [PMID 32929329, 35256949, 35509820]; RPL18A (BioGRID) [PMID 32929329, 35256949, 35509820]; RPL19 (BioGRID) [PMID 32929329, 35256949, 35509820].
PRKN interacts with RPL21 (BioGRID) [PMID 32929329, 35256949, 35509820]; RPL22 (BioGRID) [PMID 24244333, 35256949, 35509820]; RPL23 (BioGRID) [PMID 32929329, 35256949]; RPL23A (BioGRID) [PMID 24244333, 32929329, 35256949]; RPL24 (BioGRID) [PMID 32929329, 35256949, 35509820]; RPL26 (BioGRID) [PMID 32929329, 35256949]; RPL26L1 (BioGRID) [PMID 24244333]; RPL27 (BioGRID) [PMID 32929329, 35256949]; RPL27A (BioGRID) [PMID 32929329, 35256949, 35509820]; RPL28 (BioGRID) [PMID 32929329, 35256949, 35509820]; RPL29 (BioGRID) [PMID 32929329, 35256949, 35509820]; RPL3 (BioGRID) [PMID 32929329, 35256949, 35509820]; RPL30 (BioGRID) [PMID 32929329, 35256949]; RPL31 (BioGRID) [PMID 32929329, 35256949]; RPL32 (BioGRID) [PMID 32929329, 35256949, 35509820]; RPL34 (BioGRID) [PMID 32929329, 35256949, 35509820]; RPL35 (BioGRID) [PMID 32929329, 35256949]; RPL35A (BioGRID) [PMID 32929329, 35256949]; RPL36 (BioGRID) [PMID 35256949, 35509820]; RPL36A (BioGRID) [PMID 32929329]; RPL36AL (BioGRID) [PMID 35256949]; RPL37A (BioGRID) [PMID 32929329, 35256949]; RPL38 (BioGRID) [PMID 32929329, 35256949]; RPL4 (BioGRID) [PMID 24244333, 32929329, 35256949, 35509820]; RPL5 (BioGRID) [PMID 32929329, 35256949, 35509820].
PRKN interacts with RPL6 (BioGRID) [PMID 24244333, 32929329, 35256949, 35509820]; RPL7 (BioGRID) [PMID 24244333, 32929329, 35256949, 35509820]; RPL7A (BioGRID) [PMID 24244333, 32929329, 35256949, 35509820]; RPL8 (BioGRID) [PMID 24244333, 32929329, 35256949, 35509820]; RPL9 (BioGRID) [PMID 32929329, 35256949, 35509820]; RPL9P7 (BioGRID) [PMID 32929329, 35256949, 35509820]; RPL9P8 (BioGRID) [PMID 32929329, 35256949, 35509820]; RPLP0 (IntAct/BioGRID) [PMID 24244333, 25959826, 32929329, 35256949, 35509820]; RPLP1 (BioGRID) [PMID 32929329]; RPLP2 (IntAct/BioGRID) [PMID 25959826]; RPN1 (BioGRID) [PMID 32929329, 35256949, 35509820]; RPN2 (BioGRID) [PMID 35256949, 35509820]; RPRD1B (BioGRID) [PMID 35256949]; RPRD2 (BioGRID) [PMID 35987950]; RPS10 (BioGRID) [PMID 32929329]; RPS11 (BioGRID) [PMID 32929329, 35256949, 35509820]; RPS12 (BioGRID) [PMID 32929329, 35256949, 35509820]; RPS13 (IntAct/BioGRID) [PMID 25959826, 32929329, 35256949]; RPS14 (BioGRID) [PMID 24244333, 32929329, 35256949, 35509820]; RPS15A (BioGRID) [PMID 32929329, 35256949, 35509820]; RPS16 (BioGRID) [PMID 24244333, 32929329, 35256949, 35509820]; RPS17 (BioGRID) [PMID 35256949, 35509820]; RPS18 (BioGRID) [PMID 32929329, 35256949, 35509820]; RPS19 (BioGRID) [PMID 24244333, 32929329]; RPS2 (BioGRID) [PMID 24244333, 32929329, 35256949, 35509820].
PRKN interacts with RPS20 (BioGRID) [PMID 24244333, 32929329, 35256949, 35509820]; RPS21 (BioGRID) [PMID 35256949]; RPS23 (BioGRID) [PMID 32929329, 35256949, 35509820]; RPS24 (BioGRID) [PMID 35256949]; RPS25 (IntAct/BioGRID) [PMID 24244333, 25959826, 32929329, 35256949, 35509820]; RPS26 (BioGRID) [PMID 32929329, 35256949]; RPS27 (BioGRID) [PMID 32929329, 35256949]; RPS27A (IntAct/DIP/BioGRID/HPRD) [PMID 15105460, 16096643, 23620051, 24244333, 24856362, 26161729 and 2 more]; RPS27L (BioGRID) [PMID 35256949]; RPS29 (BioGRID) [PMID 35256949]; RPS3 (BioGRID) [PMID 32929329, 35256949, 35509820]; RPS3A (BioGRID) [PMID 32929329, 35256949, 35509820]; RPS4X (BioGRID) [PMID 32929329, 35256949, 35509820]; RPS5 (BioGRID) [PMID 32929329, 35256949, 35509820]; RPS6 (BioGRID) [PMID 24244333, 32929329, 35256949, 35509820]; RPS6KA1 (BioGRID) [PMID 35256949, 35509820]; RPS6KA2 (BioGRID) [PMID 35256949]; RPS6KA3 (BioGRID) [PMID 35256949, 35509820]; RPS6KB2 (BioGRID) [PMID 35509820]; RPS7 (BioGRID) [PMID 32929329, 35256949]; RPS8 (BioGRID) [PMID 24244333, 32929329, 35256949, 35509820]; RPS9 (BioGRID) [PMID 32929329, 35256949, 35509820]; RPSA (IntAct/BioGRID) [PMID 32814053, 32929329, 35256949, 35509820]; RPTOR (BioGRID) [PMID 25007995, 35256949]; RRAGA (BioGRID) [PMID 35256949].
PRKN interacts with RRAGC (BioGRID) [PMID 35256949, 35509820]; RRAGD (BioGRID) [PMID 35256949]; RRM1 (BioGRID) [PMID 35256949, 35509820]; RRM2 (BioGRID) [PMID 35256949]; RRP1B (BioGRID) [PMID 35509820]; RRP36 (BioGRID) [PMID 35256949]; RRP9 (BioGRID) [PMID 35256949]; RRS1 (BioGRID) [PMID 35256949]; RSAD1 (BioGRID) [PMID 35256949]; RSL1D1 (BioGRID) [PMID 35256949, 35509820]; RSPRY1 (BioGRID) [PMID 35509820]; RSU1 (BioGRID) [PMID 35256949]; RTCA (BioGRID) [PMID 35256949]; RTCB (BioGRID) [PMID 35256949, 35509820]; RTF1 (BioGRID) [PMID 35256949, 35509820]; RTF2 (BioGRID) [PMID 35256949]; RTL1 (BioGRID) [PMID 35256949]; RTN3 (BioGRID) [PMID 35256949]; RTN4 (BioGRID) [PMID 35256949]; RTRAF (BioGRID) [PMID 35256949, 35987950]; RTTN (BioGRID) [PMID 35256949]; RUFY1 (BioGRID) [PMID 35509820]; RUVBL1 (BioGRID) [PMID 24244333, 35256949, 35509820, 35987950]; RUVBL2 (IntAct/BioGRID) [PMID 24244333, 25959826, 32929329, 35256949, 35509820]; RYBP (IntAct) [PMID 32814053].
PRKN interacts with RYR3 (BioGRID) [PMID 35256949]; S100A8 (BioGRID) [PMID 32929329]; SACM1L (BioGRID) [PMID 35256949, 35509820]; SACS (BioGRID) [PMID 35256949]; SAE1 (BioGRID) [PMID 35256949, 35987950]; SAFB (BioGRID) [PMID 35987950]; SAMHD1 (BioGRID) [PMID 35256949, 35509820]; SAMM50 (BioGRID) [PMID 35256949, 35509820]; SARS1 (BioGRID) [PMID 35256949, 35509820]; SARS2 (BioGRID) [PMID 35256949, 35509820]; SART1 (BioGRID) [PMID 24244333, 35256949]; SART3 (BioGRID) [PMID 35509820]; SASS6 (BioGRID) [PMID 35256949]; SAV1 (BioGRID) [PMID 35256949]; SBNO1 (BioGRID) [PMID 35256949]; SCAMP3 (BioGRID) [PMID 35256949]; SCARB2 (BioGRID) [PMID 35256949]; SCCPDH (BioGRID) [PMID 35256949]; SCD (BioGRID) [PMID 35509820]; SCLY (BioGRID) [PMID 35256949]; SCN3B (BioGRID) [PMID 35256949]; SCP2 (BioGRID) [PMID 35256949]; SCRIB (BioGRID) [PMID 35256949, 35509820, 35987950]; SCRN1 (BioGRID) [PMID 35509820]; SCRN3 (BioGRID) [PMID 35256949].
PRKN interacts with SCUBE3 (BioGRID) [PMID 35256949]; SCYL1 (BioGRID) [PMID 35256949, 35509820]; SCYL2 (BioGRID) [PMID 35509820]; SDHA (BioGRID) [PMID 32929329, 35256949, 35509820]; SDHB (BioGRID) [PMID 35256949]; SEC13 (BioGRID) [PMID 35256949]; SEC16A (BioGRID) [PMID 35256949, 35987950]; SEC22B (BioGRID) [PMID 35256949]; SEC23A (BioGRID) [PMID 35256949, 35509820]; SEC23B (BioGRID) [PMID 35256949, 35509820]; SEC23IP (BioGRID) [PMID 35256949]; SEC24A (BioGRID) [PMID 35256949, 35509820]; SEC24B (BioGRID) [PMID 35256949]; SEC24C (BioGRID) [PMID 35256949, 35509820]; SEC31A (BioGRID) [PMID 35256949, 35509820, 35987950]; SEC61A1 (BioGRID) [PMID 35256949, 35509820]; SEC61B (BioGRID) [PMID 35256949]; SEC62 (BioGRID) [PMID 35256949]; SEC63 (BioGRID) [PMID 35256949]; SEH1L (BioGRID) [PMID 35256949, 35509820]; SELENBP1 (BioGRID) [PMID 35256949, 35509820]; SEMA3F (BioGRID) [PMID 35256949]; SEMA4G (BioGRID) [PMID 35256949]; SENP1 (BioGRID) [PMID 35256949]; SENP3 (BioGRID) [PMID 35509820].
PRKN interacts with SEPTIN10 (BioGRID) [PMID 35256949, 35509820]; SEPTIN11 (BioGRID) [PMID 35256949, 35509820, 35987950]; SEPTIN2 (BioGRID) [PMID 35256949, 35509820, 35987950]; SEPTIN4 (HPRD) [PMID 14559152]; SEPTIN5 (IntAct/BioGRID/HPRD) [PMID 11078524, 14559152, 16714300, 18845538, 24722188, 29180628]; SEPTIN6 (BioGRID) [PMID 35256949]; SEPTIN7 (BioGRID) [PMID 35256949, 35509820]; SEPTIN8 (BioGRID) [PMID 35256949, 35509820]; SEPTIN9 (BioGRID) [PMID 35256949, 35509820, 35987950]; SERBP1 (BioGRID) [PMID 24244333, 32929329, 35256949, 35987950]; SERPINA1 (BioGRID) [PMID 35509820]; SERPINB1 (BioGRID) [PMID 35256949, 35509820]; SERPINB6 (BioGRID) [PMID 35256949, 35509820]; SERPINB9 (BioGRID) [PMID 35256949]; SERPINC1 (BioGRID) [PMID 35509820]; SERPINH1 (BioGRID) [PMID 35256949, 35509820]; SESN3 (BioGRID) [PMID 35256949]; SET (BioGRID) [PMID 24244333]; SETD2 (BioGRID) [PMID 35987950]; SETD3 (BioGRID) [PMID 35509820]; SETD7 (BioGRID) [PMID 35987950]; SETDB1 (BioGRID) [PMID 35256949]; SETX (BioGRID) [PMID 35256949]; SF1 (BioGRID) [PMID 35256949, 35509820, 35987950]; SF3A1 (BioGRID) [PMID 35256949, 35509820, 35987950].
PRKN interacts with SF3A2 (BioGRID) [PMID 35256949, 35509820, 35987950]; SF3A3 (BioGRID) [PMID 35509820, 35987950]; SF3B1 (BioGRID) [PMID 35256949, 35509820]; SF3B2 (BioGRID) [PMID 33305682, 35256949, 35509820, 35987950]; SF3B3 (IntAct/BioGRID) [PMID 32814053, 33305682, 35509820]; SF3B4 (BioGRID) [PMID 35256949, 35987950]; SFN (BioGRID) [PMID 35256949]; SFPQ (BioGRID) [PMID 24244333, 32929329, 35256949, 35509820]; SFXN1 (BioGRID) [PMID 35256949, 35509820]; SGPL1 (BioGRID) [PMID 35256949, 35509820]; SGSM1 (IntAct) [PMID 32814053]; SH3GL3 (IntAct) [PMID 25471590]; SH3RF3 (BioGRID) [PMID 35256949]; SHCBP1 (BioGRID) [PMID 35509820]; SHMT1 (BioGRID) [PMID 35256949, 35509820]; SHMT2 (BioGRID) [PMID 35256949, 35509820]; SHPK (BioGRID) [PMID 35256949]; SHQ1 (BioGRID) [PMID 35256949]; SIAH3 (BioGRID) [PMID 35256949]; SIDT1 (BioGRID) [PMID 35256949]; SIM1 (BioGRID) [PMID 35256949]; SIM2 (IntAct/BioGRID/HPRD) [PMID 15963499, 32814053]; SIN3A (BioGRID) [PMID 35509820]; SIRT1 (BioGRID) [PMID 35256949]; SIRT2 (BioGRID) [PMID 35256949].
PRKN interacts with SKIC2 (BioGRID) [PMID 35256949]; SKIC8 (IntAct/BioGRID) [PMID 32814053, 35256949]; SKP2 (BioGRID) [PMID 35256949, 35509820]; SLAIN2 (BioGRID) [PMID 35256949]; SLC11A2 (BioGRID) [PMID 20089134]; SLC12A2 (BioGRID) [PMID 35256949]; SLC16A1 (BioGRID) [PMID 32929329, 35256949, 35509820]; SLC16A6 (BioGRID) [PMID 35256949]; SLC16A8 (BioGRID) [PMID 35509820]; SLC20A1 (BioGRID) [PMID 35256949]; SLC20A2 (BioGRID) [PMID 35256949]; SLC24A4 (BioGRID) [PMID 35256949]; SLC25A1 (BioGRID) [PMID 24244333, 35256949, 35509820]; SLC25A10 (BioGRID) [PMID 32929329, 35256949, 35509820]; SLC25A11 (BioGRID) [PMID 32929329, 35256949]; SLC25A12 (BioGRID) [PMID 35509820]; SLC25A13 (BioGRID) [PMID 24244333, 32929329, 35256949, 35509820]; SLC25A22 (BioGRID) [PMID 32929329, 35256949, 35509820]; SLC25A24 (BioGRID) [PMID 24244333, 35509820]; SLC25A25 (BioGRID) [PMID 35256949, 35509820]; SLC25A3 (BioGRID) [PMID 24244333, 32929329, 35256949, 35509820]; SLC25A4 (BioGRID) [PMID 24244333, 35256949, 35509820]; SLC25A5 (BioGRID) [PMID 24244333, 32929329, 35256949, 35509820]; SLC25A6 (BioGRID) [PMID 32929329, 35256949]; SLC2A1 (BioGRID) [PMID 35256949].
PRKN interacts with SLC2A3 (BioGRID) [PMID 35256949, 35509820]; SLC33A1 (BioGRID) [PMID 35256949, 35509820]; SLC39A7 (BioGRID) [PMID 35256949]; SLC3A2 (BioGRID) [PMID 35509820]; SLC4A11 (BioGRID) [PMID 35256949]; SLC4A1AP (BioGRID) [PMID 35987950]; SLC4A4 (BioGRID) [PMID 35256949]; SLC6A17 (BioGRID) [PMID 35256949]; SLC6A3 (BioGRID) [PMID 15492001]; SLC9A2 (BioGRID) [PMID 35256949]; SLC9B2 (BioGRID) [PMID 35256949]; SLFN11 (BioGRID) [PMID 35256949, 35509820]; SLIRP (BioGRID) [PMID 35256949]; SLIT3 (BioGRID) [PMID 35256949]; SLK (BioGRID) [PMID 35256949]; SLU7 (BioGRID) [PMID 35509820]; SMAD2 (BioGRID) [PMID 35256949]; SMAD3 (BioGRID) [PMID 35256949, 35509820]; SMAP1 (BioGRID) [PMID 35256949]; SMAP2 (BioGRID) [PMID 35256949]; SMARCA2 (BioGRID) [PMID 35509820]; SMARCA5 (BioGRID) [PMID 35256949, 35509820]; SMARCAD1 (BioGRID) [PMID 35256949, 35509820]; SMARCAL1 (BioGRID) [PMID 35509820]; SMARCC1 (BioGRID) [PMID 35987950].
PRKN interacts with SMARCD1 (BioGRID) [PMID 35256949, 35509820]; SMARCD2 (BioGRID) [PMID 35256949, 35509820]; SMARCE1 (BioGRID) [PMID 35256949]; SMC1A (BioGRID) [PMID 35256949, 35509820]; SMC5 (BioGRID) [PMID 35256949]; SMG1 (BioGRID) [PMID 35256949]; SMG7 (BioGRID) [PMID 35509820]; SMG9 (BioGRID) [PMID 35509820]; SMPD4 (BioGRID) [PMID 35509820]; SMS (BioGRID) [PMID 35256949, 35509820]; SMU1 (BioGRID) [PMID 35256949, 35509820]; SMURF1 (IntAct/BioGRID) [PMID 32814053, 35256949]; SMURF2 (BioGRID) [PMID 35509820]; SMYD3 (BioGRID) [PMID 35256949]; SMYD5 (BioGRID) [PMID 35256949]; SNAP47 (BioGRID) [PMID 35256949]; SNAPC3 (BioGRID) [PMID 35256949]; SNCA (IntAct/BioGRID/HPRD) [PMID 11588587, 16714300, 18195004, 19651786, 25861987, 32814053]; SNCAIP (BIND/IntAct/BioGRID) [PMID 11590439, 15105460, 15603737, 15894486, 15944382, 16049031 and 4 more]; SND1 (BioGRID) [PMID 35256949, 35509820]; SNRK (BioGRID) [PMID 35256949]; SNRNP200 (BioGRID) [PMID 24244333, 32929329, 35256949, 35509820]; SNRNP40 (IntAct/BioGRID) [PMID 32814053, 35256949, 35509820]; SNRNP70 (BioGRID) [PMID 35256949, 35509820, 35987950]; SNRPA (BioGRID) [PMID 35987950].